# GO0006812 cation transport

Organism: Homo sapiens
Source: miEAA, miRWalk GO mature

microRNAs (43):
- hsa-miR-192-5p
- hsa-miR-98-5p
- hsa-miR-20a-5p
- hsa-miR-652-3p
- hsa-miR-92b-3p
- hsa-miR-197-3p
- hsa-miR-877-5p
- hsa-miR-10a-5p
- hsa-miR-133b
- hsa-miR-133a-3p
- hsa-miR-16-5p
- hsa-miR-423-3p
- hsa-miR-182-5p
- hsa-miR-331-3p
- hsa-miR-92a-3p
- hsa-miR-125a-5p
- hsa-miR-30c-5p
- hsa-miR-148b-3p
- hsa-miR-150-5p
- hsa-miR-484
- hsa-miR-769-5p
- hsa-miR-10b-5p
- hsa-miR-1-3p
- hsa-miR-30a-5p
- hsa-miR-940
- hsa-miR-26b-5p
- hsa-miR-193b-3p
- hsa-miR-21-5p
- hsa-miR-17-3p
- hsa-miR-155-5p
- hsa-miR-744-5p
- hsa-miR-96-5p
- hsa-miR-9-5p
- hsa-miR-122-5p
- hsa-miR-210-3p
- hsa-miR-124-3p
- hsa-miR-103a-3p
- hsa-miR-335-5p
- hsa-miR-590-3p
- hsa-miR-18a-3p
- hsa-miR-222-3p
- hsa-miR-215-5p
- hsa-miR-615-3p
